ribonucleoprotein granule
Bos taurus, Gene Ontology annotations

A non-membranous macromolecular complex containing proteins and translationally silenced mRNAs. RNA granules contain proteins that control the localization, stability, and translation of their RNA cargo. Different types of RNA granules (RGs) exist, depending on the cell type and cellular conditions.

Identifier: GO:0035770
Synonyms: mRNP granule; RNP granule
Parent terms: is a intracellular membraneless organelle; is a supramolecular complex
Child terms with annotated genes: cytoplasmic ribonucleoprotein granule (171); nuclear ribonucleoprotein granule (315)
Aspect: cellular component
Further genes annotated only to more specific terms: 471
Evidence codes: IBA biological aspect of ancestor; IEA electronic annotation; ISS sequence or structural similarity

Genes annotated directly (7):
- DHX30 (DExH-box helicase 30): located in, ISS
- FASTK (Fas activated serine/threonine kinase): is active in, IBA
- FASTKD2 (FAST kinase domains 2): is active in, IBA | located in, IEA
- FASTKD3 (FAST kinase domains 3): is active in, IBA
- FASTKD4 (FASTK mitochondrial RNA regulator 4): is active in, IBA
- FASTKD5 (FAST kinase domains 5): is active in, IBA | located in, IEA
- TDRD7 (tudor domain containing 7): located in, ISS

Genes annotated directly: located in, IEA (6):
A0AAA9TSS4, FXR1, GRSF1, RPUSD3, RPUSD4, TRUB2
